ubiquitin-dependent protein catabolic process via the multivesicular body sorting pathway
Homo sapiens, Gene Ontology annotations

The chemical reactions and pathways resulting in the breakdown of a protein or peptide covalently tagged with ubiquitin, via the multivesicular body (MVB) sorting pathway; ubiquitin-tagged proteins are sorted into MVBs, and delivered to a lysosome/vacuole for degradation.

Identifier: GO:0043162
Synonyms: ubiquitin-dependent protein breakdown via the multivesicular body pathway; ubiquitin-dependent protein catabolic process via the MVB pathway; ubiquitin-dependent protein catabolism via the MVB pathway; ubiquitin-dependent protein degradation via the multivesicular body pathway
Parent terms: is a ubiquitin-dependent protein catabolic process
Child terms with annotated genes: protein transport to vacuole involved in ubiquitin-dependent protein catabolic process via the multivesicular body sorting pathway (16)
Aspect: biological process
Evidence codes: IBA biological aspect of ancestor; IC inferred by curator; IDA direct assay; IEA electronic annotation; IMP mutant phenotype; ISS sequence or structural similarity; NAS non-traceable author statement

Genes annotated directly (30):
- TSG101 (tumor susceptibility 101): involved in, IDA PMID:15611048; IC PMID:20654576; IMP PMID:21757351
- MVB12A (multivesicular body subunit 12A): involved in, IC PMID:20654576
- VPS37D (VPS37D subunit of ESCRT-I): involved in, IBA
- CHMP7 (charged multivesicular body protein 7): involved in, IDA PMID:17984323; IEA
- CHMP6 (charged multivesicular body protein 6): involved in, IDA PMID:17984323; IEA
- RNF115 (ring finger protein 115): involved in, IMP PMID:23418353
- RNF126 (ring finger protein 126): involved in, IMP PMID:23418353
- CHMP3 (charged multivesicular body protein 3): involved in, IDA PMID:17984323; IEA
- VPS4A (vacuolar protein sorting 4 homolog A): involved in, IBA; IEA
- CHMP4C (charged multivesicular body protein 4C): involved in, IDA PMID:17984323; IEA
- CHMP4A (charged multivesicular body protein 4A): involved in, IDA PMID:17984323; IEA
- PLAA (phospholipase A2 activating protein): involved in, ISS; IEA
- CHMP2B (charged multivesicular body protein 2B): involved in, IDA PMID:17984323; IEA
- VPS37C (VPS37C subunit of ESCRT-I): involved in, IBA
- VPS37B (VPS37B subunit of ESCRT-I): involved in, IBA
- VPS4B (vacuolar protein sorting 4 homolog B): involved in, IBA; IEA
- UBAP1L (ubiquitin associated protein 1 like): involved in, IEA; IBA
- CHMP1B (charged multivesicular body protein 1B): involved in, IDA PMID:17984323; IEA
- NEDD4 (NEDD4 E3 ubiquitin protein ligase): involved in, IMP PMID:20086093
- CHMP4BP1 (charged multivesicular body protein 4B pseudogene 1): involved in, IEA
- CHMP1A (charged multivesicular body protein 1A): involved in, IDA PMID:17984323; IEA
- VPS37A (VPS37A subunit of ESCRT-I): involved in, IC PMID:20654576; IMP PMID:21757351; IBA
- UBAP1 (ubiquitin associated protein 1): involved in, IMP PMID:21757351; IEA; IBA
- PTPN23 (protein tyrosine phosphatase non-receptor type 23): involved in, IMP PMID:21757351
- CHMP5 (charged multivesicular body protein 5): involved in, IDA PMID:17984323; IEA
- VPS28 (VPS28 subunit of ESCRT-I): involved in, IC PMID:20654576; IMP PMID:21757351
- CHMP4B (charged multivesicular body protein 4B): involved in, IDA PMID:17984323; IEA
- TOM1L1 (target of myb1 like 1 membrane trafficking protein): involved in, NAS PMID:15611048
- MVB12B (multivesicular body subunit 12B): involved in, IC PMID:20654576
- CHMP2A (charged multivesicular body protein 2A): involved in, IDA PMID:17984323; IEA

Complexes and other annotated entities (1):
- ESCRT-III complex: involved in, IDA PMID:17984323

Further genes annotated to more specific terms (6):
HGS, SNF8, STAM, STAM2, VPS25, VPS36
